Set: ZNF71 human tf ARCHS4 coexpression
Species: Homo sapiens
Database: Enrichr library ARCHS4 TFs Coexp
Set type: genes whose expression correlates most with the named gene across public RNA-seq samples
Resource: http://amp.pharm.mssm.edu/archs4

Genes (299):
AC005251.3, AC007016.3, AC007563.4, AC010980.2, AC019129.1, AC073333.1, AC079834.1, AC093166.1, AC241377.1, ACTG1P17, ACTL6B, ACTMAP, ACTR1B, ADAT2, ADRA1B, ALKBH1, ANKRD30B, AP000687.1, AP004290.1, AP4M1, ARHGAP15, ARL10, ASPRV1, ATAT1, ATP5MG,
ATP5MGP3, ATP6V0C, BCDIN3D, BFAR, BIRC6, BTBD8, BTN3A2, C12orf60, C3orf18, C8orf76, CDK5, CHURC1-FNTB, CIAO3, CKS1BP7, CLYBL, CMTR2, COQ10B, COQ10BP2, CRMP1, CTC-454I21.3, CTD-2046J7.1, CTD-2192J16.15, CYB5R5, CYP20A1, DBT,
DGKG, DHX40P1, DNPH1, DPYSL4, DUSP4, DUSP6, EIF1P4, EIF2S2, EIF4G2, ELAVL1, ELF1, ENOX2, EPHB3, ERAL1, ERCC8, ETV4, FAABTP, FAM151B, FAM74A4, FHIT, FNTB, FOXL2NB, FRG1FP, FTH1P16, FTH1P7,
FXYD5, GAPDHP1, GAPDHP15, GAPDHP2, GAPDHP21, GAPDHP24, GAPDHP27, GAPDHP28, GAPDHP33, GAPDHP36, GAPDHP38, GAPDHP39, GAPDHP40, GAPDHP41, GAPDHP42, GAPDHP44, GAPDHP45, GAPDHP46, GAPDHP52, GAPDHP60, GAPDHP61, GAPDHP62, GAPDHP63, GAPDHP64, GAPDHP65,
GAPDHP66, GAPDHP67, GAPDHP68, GAPDHP69, GAPDHP70, GAPDHP71, GAPDHP72, GAPDHP73, GAPDHP75, GLRA1, GORASP1, GPAT4, GPKOW, GPN2, GPR179, GRPEL2, GRPEL2P2, GSTA4, GUSBP3, H3P16, H3P36, H3P6, HADHA, HEMK1, HSPA8P1,
INGX, KAT14, KCNA7, KCNJ14, KICS2, KMT2A, KPTN, KRT8P7, LETM2, LGALS3, LPO, LRPAP1, LRRC57, LRTOMT, LSM10, LYLDT1, LYSMD4, LZTS1, MAEA, MAGEA10, MAGED4B, MAP2K3, MED13P1, MED17, MEI1,
METAP1D, METTL8, MGC2752, MLLT11, MRM1, MRPL14, MRPL19, MRPS27, MTERF4, MTHFD2L, NAIF1, NKAP, NOX4, NREP, NSMCE2, NUDT13, OR4A14P, ORMDL1, OTUD6B, PA2G4P3, PANK3, PANX1, PCDH11Y, PCDHB10, PCNAP3,
PEX12, PGGT1B, PHYHD1, PIGL, PIH1D1, PKD2L2, PMVK, PNO1, POFUT3, POLR2C, PPCDC, PPP2R5E, PRKN, PROS1, PROS2P, PSMB1, PSMB4, PSMD11, QTGAL, RAB7A, RBM14-RBM4, RBM4, RNF26, RP1-191J18.65, RP11-159J3.1,
RP11-161H23.8, RP11-256K7.1, RP11-25I15.1, RP11-293I14.2, RP11-296P7.4, RP11-345J4.6, RP11-347H15.2, RP11-349N19.2, RP11-378G13.2, RP11-382D8.3, RP11-436H11.1, RP11-447H19.4, RP11-44N17.1, RP11-4M23.4, RP11-507E23.1, RP11-544A12.5, RP11-548K12.4, RP11-553D4.2, RP11-563H6.1, RP11-583F2.1, RP11-616K22.1, RP11-809N15.3, RP11-812I20.2, RP13-235E23.1, RP13-977J11.5,
RP4-575N6.2, RPL21P39, RPL26P19, RPL32P33, RPL35AP35, RPL37AP8, RPS27P29, S100A6, SEC14L3, SENP5, SERPINB1, SETD9, SFXN4, SLC35E3, SLC35E4, SLC67A2, SLCO4A1, SPAAR, SPRY2, SRFBP1, STN1, STRC, STX17, STX6, SUGT1P2,
SUV39H1, TADA1, TAS2R19, TAS2R63P, TAS2R64P, TBC1D20, TCHP, TIGD5, TMED10, TMED10P1, TMED10P2, TMEM161B, TMEM161BP1, TMEM41A, TMPRSS7, TOMM20P1, TOMM20P4, TRAV24, TRBV13, TRIB2, TRIM39, TRIM73, TSHZ1, TSR2, TTC23,
TUBA1A, TUBB2A, TUBB2B, TUBB3, UBE2K, VDAC1P4, VSTM2B, VTI1A, YARS2, YIPF3, ZEB1, ZIK1, ZNF121, ZNF224, ZNF346, ZNF366, ZNF383, ZNF384, ZNF491, ZNF550, ZNF774, ZNF836, ZSCAN21, ZSCAN22
